Organism: Homo sapiens
Source: miEAA, GO Annotations indirect mature

microRNAs (85):
hsa-miR-3671, hsa-miR-580-3p, hsa-miR-4796-3p, hsa-miR-365a-3p, hsa-miR-338-5p, hsa-miR-17-5p, hsa-miR-20a-5p, hsa-miR-802, hsa-miR-7853-5p, hsa-miR-548ah-5p, hsa-miR-33a-5p, hsa-miR-5590-3p, hsa-miR-3609, hsa-miR-3692-3p, hsa-miR-324-3p, hsa-miR-607, hsa-let-7b-5p, hsa-miR-195-5p, hsa-miR-6801-3p, hsa-miR-519b-3p, hsa-miR-130b-3p, hsa-miR-365b-3p, hsa-miR-320a-3p, hsa-miR-4436b-5p, hsa-miR-130a-3p,
hsa-miR-20b-5p, hsa-miR-497-5p, hsa-miR-519d-3p, hsa-miR-93-5p, hsa-miR-454-3p, hsa-miR-130b-5p, hsa-miR-142-5p, hsa-miR-301a-3p, hsa-miR-615-3p, hsa-miR-32-3p, hsa-miR-92a-3p, hsa-miR-3667-3p, hsa-miR-6838-5p, hsa-miR-10a-5p, hsa-miR-106a-3p, hsa-miR-6509-3p, hsa-miR-587, hsa-miR-4295, hsa-miR-4524a-5p, hsa-miR-331-3p, hsa-miR-16-5p, hsa-miR-6868-3p, hsa-miR-3064-3p, hsa-miR-106b-5p, hsa-miR-4307,
hsa-miR-151a-5p, hsa-miR-5697, hsa-miR-877-5p, hsa-miR-519a-3p, hsa-miR-1914-5p, hsa-miR-26b-5p, hsa-miR-3666, hsa-miR-25-3p, hsa-miR-4524b-5p, hsa-miR-340-5p, hsa-miR-526b-3p, hsa-miR-15a-5p, hsa-miR-424-5p, hsa-miR-5089-3p, hsa-miR-26a-5p, hsa-miR-33a-3p, hsa-miR-6074, hsa-miR-105-5p, hsa-miR-519c-3p, hsa-miR-448, hsa-miR-625-3p, hsa-miR-6810-3p, hsa-miR-4465, hsa-miR-15b-5p, hsa-miR-301b-3p,
hsa-miR-646, hsa-miR-6734-3p, hsa-miR-149-5p, hsa-miR-6826-3p, hsa-miR-503-5p, hsa-miR-4272, hsa-miR-6509-5p, hsa-miR-1297, hsa-miR-106a-5p, hsa-miR-205-5p

microRNA set: regulation of protein import (GO:1904589)
